transcription regulator activator activity
Arabidopsis thaliana, Gene Ontology annotations

A molecular function regulator that increases the activity of a transcription regulator via direct binding and/or post-translational modification.

Identifier: GO:0140537
Parent terms: is a molecular function activator activity
Aspect: molecular function
Evidence codes: IDA direct assay; IPI physical interaction

Genes annotated directly (2):
- PTAC12 (plastid transcriptionally active 12): enables, IDA PMID:25944101
- AT5G23280 (TCP family transcription factor): enables, IPI with AGL20 PMID:34607390
